Lung_not_cancer_Golpon04_2genes
Homo sapiens, GeneSigDB

Table 5. Gene transcripts decreased in their expression in emphysema but not alpha1-antitrypsin deficiency?related emphysema

Tissue: Lung not cancer
Study organism: Human
Platform: affy_HuGeneFL
Source paper: PMID 15284076, Table51

Genes (2):
LPL, TGFBR3
